GO term: hematopoietic stem cell differentiation
Species: Xenopus laevis
Database: Gene Ontology annotations
Description: The process in which a relatively unspecialized cell acquires specialized features of a hematopoietic stem cell. A stem cell is a cell that retains the ability to divide and proliferate throughout life to provide progenitor cells that can differentiate into specialized cells.
Identifier: GO:0060218
Synonyms: haematopoietic stem cell differentiation; haemopoietic stem cell differentiation; hemopoietic stem cell differentiation
Parent terms: is a hematopoietic progenitor cell differentiation; is a stem cell differentiation
Aspect: biological process
Evidence codes: ISS sequence or structural similarity

Genes annotated directly (1):
- batf.L (basic leucine zipper transcription factor, ATF-like L homeolog): acts upstream of or within, ISS
